# PMC6851586 F1

Organism: Homo sapiens
Source: Enrichr library PFOCR Pathways 2023
Set type: genes read from a pathway figure of a published paper
Resource: https://pfocr.wikipathways.org/

Genes (19):
- CXCL3 (C-X-C motif chemokine ligand 3)
- CXCL1 (C-X-C motif chemokine ligand 1)
- IL22B
- PDC (phosducin)
- DEFB4A (defensin beta 4A)
- CXCL11 (C-X-C motif chemokine ligand 11)
- STAT3 (signal transducer and activator of transcription 3)
- DEFB1 (defensin beta 1)
- CXCL5 (C-X-C motif chemokine ligand 5)
- IL22 (interleukin 22)
- CXCL2 (C-X-C motif chemokine ligand 2)
- CXCL8 (C-X-C motif chemokine ligand 8)
- S100A7 (S100 calcium binding protein A7)
- CXCL9 (C-X-C motif chemokine ligand 9)
- DEFA1 (defensin alpha 1)
- HLA-C (major histocompatibility complex, class I, C)
- CCL20 (C-C motif chemokine ligand 20)
- KRT16 (keratin 16)
- CXCL10 (C-X-C motif chemokine ligand 10)

Study: PMC6851586
